Gene set: Bone marrow_CT2_CD4 naive
Species: Homo sapiens
Database: Harmonizome dataset HuBMAP ASCT+B Annotations
Link: http://purl.obolibrary.org/obo/CL_0000895
Set type: cell type
Association: gene-cell type associations from curated genetic association studies
Measurement: association by various assays and literature curation

Genes (10):
- CD8A (CD8 subunit alpha)
- LTB (lymphotoxin beta)
- IL7R (interleukin 7 receptor)
- TRAT1 (T cell receptor associated transmembrane adaptor 1)
- AQP3 (aquaporin 3 (Gill blood group))
- CD4 (CD4 molecule)
- CCR7 (C-C motif chemokine receptor 7)
- CD3D (CD3 delta subunit of T-cell receptor complex)
- CD40LG (CD40 ligand)
- NCOR2 (nuclear receptor corepressor 2)
